B cell, Palatine tonsil, Lymphoma
Homo sapiens, CellMarker 2.0

Cell Ontology: CL:0000236
Papers: Single-cell analysis of germinal-center B cells informs on lymphoma cell of origin and outcome. The Journal of experimental medicine 2020 (PMID 32603407)
Tissue: Palatine tonsil
Condition: Lymphoma

Marker genes (4):
- CXCR4 (C-X-C motif chemokine receptor 4): experiment (PMID 32603407)
- AICDA (activation induced cytidine deaminase): experiment (PMID 32603407)
- CD83 (CD83 molecule): experiment (PMID 32603407)
- BCL2A1 (BCL2 related protein A1): experiment (PMID 32603407)
